D-392MG
Homo sapiens, Harmonizome dataset COSMIC Cell Line Gene CNV Profiles

Set type: cell line
Association: gene-cell line associations by copy number variation of gene across cell lines
Measurement: copy number variation by microarray

Low copy number (20):
- ME3 (malic enzyme 3)
- HIKESHI (heat shock protein nuclear import factor hikeshi)
- CCDC81 (coiled-coil domain containing 81)
- IFNW1 (interferon omega 1)
- IFNA21 (interferon alpha 21)
- IFNA4 (interferon alpha 4)
- IFNA16 (interferon alpha 16)
- IFNA17 (interferon alpha 17)
- IFNA10 (interferon alpha 10)
- IFNA7 (interferon alpha 7)
- IFNA14 (interferon alpha 14)
- IFNA22P (interferon alpha 22, pseudogene)
- IFNA5 (interferon alpha 5)
- KLHL9 (kelch like family member 9)
- IFNA6 (interferon alpha 6)
- IFNA13 (interferon alpha 13)
- IFNA2 (interferon alpha 2)
- IFNA8 (interferon alpha 8)
- IFNA1 (interferon alpha 1)
- IFNE (interferon epsilon)
